microRNA set: AQP5
Species: Homo sapiens
Database: miEAA, miRTarBase mature

microRNAs (1):
hsa-miR-335-5p
